# pharyngeal arch (part 1 of 3)

Organism: Xenopus laevis
Source: Alliance of Genome Resources curated wild-type expression

One of a series of bony or cartilaginous arches that develop in the walls of the mouth cavity and pharynx of the embryo.

Genes expressed here (842):
- a2m.S: (NF stage 29 and 30 to 35/36, RNA in situ) PMID:11335125; (NF stage 35 and 36, RNA in situ) PMID:11335125
- aadat.S: (NF stage 33 and 34, RNA in situ) PMID:15893974
- abcf2.L: (NF stage 29 and 30, RNA in situ) PMID:30311321; (NF stage 28, RNA in situ) PMID:30311321
- abi1.L: (NF stage 32, RNA in situ) PMID:22196400
- actc1.L: (NF stage 35 and 36, RNA in situ) PMID:1723941
- actg1.L: (NF stage 33 and 34, RNA in situ) PMID:7848827
- adam10.L: (NF stage 28, RNA in situ) PMID:9244301
- adam11.L: (NF stage 28, RNA in situ) PMID:9882486
- adam19.S: (NF stage 22 to 44, RNA in situ) PMID:19027850
- adamts1.L: (NF stage 31, RNA in situ) PMID:16690049
- adgra2.L: (NF stage 29 and 30, RNA in situ) PMID:29462671; (NF stage 25, RNA in situ) PMID:29462671; 3 more
- adprh.L: (NF stage 33 and 34, RNA in situ) PMID:32726316
- adrm1.S: (NF stage 35 and 36, RNA in situ) PMID:10610020
- aifm2.S: (NF stage 33 and 34 to 37/38, RNA in situ) PMID:15254896
- ak3.L: (NF stage 25, RNA in situ) PMID:24360908
- akirin2.L: (NF stage 33 and 34, RNA in situ) PMID:28193841
- akt1.S: (NF stage 26 to 32, RNA in situ) PMID:28634230
- akt2.L: (NF stage 35 and 36, RNA in situ) PMID:20568240
- alx4.L: (NF stage 35 and 36, RNA in situ) PMID:24662046; (NF stage 33 and 34, RNA in situ) PMID:25446275; 1 more
- ammecr1.L: (NF stage 29 and 30, RNA in situ) PMID:15893974
- anos1.L: (NF stage 27, RNA in situ) PMID:29277616
- anxa2.L (annexin A2 L homeolog): (NF stage 28, RNA in situ) PMID:15977180
- apc.S: (NF stage 26 to 32, RNA in situ) PMID:28634230
- apln.L: (NF stage 24, RNA in situ) PMID:17412318; (NF stage 28, RNA in situ) PMID:17412318
- aplnr.L: (NF stage 37 and 38, RNA in situ) PMID:11830576; (NF stage 33 and 34, RNA in situ) PMID:11830576; 4 more
- appl1.L: (NF stage 32, RNA in situ) PMID:20568240
- appl2.L: (NF stage 32, RNA in situ) PMID:20568240
- arhgap21.L: (NF stage 28 to 29/30, RNA in situ) PMID:12711552
- arhgap26.L: (NF stage 29 and 30, RNA in situ) PMID:21622574
- arhgef11.L: (NF stage 32, RNA in situ) PMID:22196400
- arid1a.S: (NF stage 26 to 32, RNA in situ) PMID:28634230
- arl5c.L: (NF stage 24, RNA in situ) PMID:15298682; (NF stage 26, RNA in situ) PMID:15298682
- arl8b.L: (NF stage 29 and 30, RNA in situ) PMID:20503379
- arnt.S: (NF stage 28, RNA in situ) PMID:11578881; (NF stage 35 and 36, RNA in situ) PMID:11578881
- arpp19.S: (NF stage 29 and 30, RNA in situ) PMID:15763213
- arvcf.L: (NF stage 31, RNA in situ) PMID:22028109
- atf4.L: (NF stage 33 and 34, RNA in situ) PMID:22006799; (NF stage 31, RNA in situ) PMID:22006799
- atp2a2.S: (NF stage 26 to 37/38, RNA in situ) PMID:21074636
- atp6ap1.L (ATPase, H+ transporting, lysosomal accessory protein 1, gene 1 L homeolog): (NF stage 29 and 30, RNA in situ) PMID:19946730
- atrx.L: (NF stage 29 and 30, RNA in situ) PMID:14729263; (NF stage 28 to 35/36, RNA in situ) PMID:14729263
- aurka.L: (NF stage 35 and 36 to 37/38, RNA in situ) PMID:24155242
- axin1.S: (NF stage 32, RNA in situ) PMID:10072781; (NF stage 28, RNA in situ) PMID:10072781
- azin2.S: (NF stage 33 and 34, RNA in situ) PMID:11287202
- banf2.L: (NF stage 28, RNA in situ) PMID:19167377
- barx1.L: (NF stage 33 and 34, RNA in situ) PMID:25446275; (NF stage 33 and 34 to 37/38, RNA in situ) PMID:25446275
- baz1b.L (bromodomain adjacent to zinc finger domain 1B L homeolog): (NF stage 32, RNA in situ) PMID:16448863
- baz2b.S: (NF stage 31, RNA in situ) PMID:22826267
- bcar1.L: (NF stage 33 and 34, RNA in situ) PMID:26631802
- bcl9.L: (NF stage 26 to 32, RNA in situ) PMID:28634230
- bicc1.S (BicC family RNA binding protein 1 S homeolog): (NF stage 29 and 30, RNA in situ) PMID:17521625
- bmp15.L: (NF stage 28, RNA in situ) PMID:19553676
- bmp2.L: (NF stage 33 and 34 to 35/36, RNA in situ) PMID:28584091
- bmp4.L: (NF stage 26, RNA in situ) PMID:15893974; (NF stage 35 and 36, RNA in situ) PMID:22791896; 4 more
- bmp5.L: (NF stage 33 and 34 to 35/36, RNA in situ) PMID:28584091; (NF stage 37 and 38 to 39, RNA in situ) PMID:28584091
- bmp7.L: (NF stage 32, RNA in situ) PMID:17294367; (NF stage 32, RNA in situ) PMID:18715948
- bmpr1a.S: (NF stage 28 to 29/30, RNA in situ) PMID:17294367; (NF stage 35 and 36, RNA in situ) PMID:26780949
- bmpr1b.L: (NF stage 35 and 36, RNA in situ) PMID:26780949
- bop1.S: (NF stage 28, RNA in situ) PMID:21089078
- btbd6.L: (NF stage 37 and 38, RNA in situ) PMID:18855900; (NF stage 33 and 34, RNA in situ) PMID:18855900
- bzw2.L: (NF stage 33 and 34, RNA in situ) PMID:24801179; (NF stage 27, RNA in situ) PMID:24801179
- c1h12orf43.L: (NF stage 29 and 30, RNA in situ) PMID:25157132
- c1h19orf25.L: (NF stage 37 and 38, RNA in situ) PMID:18094028
- c3.L: (NF stage 28, RNA in situ) PMID:15977180
- cab39.L: (NF stage 29 and 30, RNA in situ) PMID:20503379
- cacna1s.S: (NF stage 33 and 34, RNA in situ) PMID:19795515; (NF stage 33 and 34 to 35/36, RNA in situ) PMID:19795515; 1 more
- calb1.L: (NF stage 35 and 36, RNA in situ) PMID:18492243
- cald1.L: (NF stage 26, RNA in situ) PMID:21795398
- cap1.L (cyclase associated actin cytoskeleton regulatory protein 1 L homeolog): (NF stage 26 to 29/30, RNA in situ) PMID:11960715
- carm1.S (coactivator associated arginine methyltransferase 1 S homeolog): (NF stage 40, RNA in situ) PMID:30127333; (NF stage 25 to 40, RNA in situ) PMID:30127333; 1 more
- cass4.L: (NF stage 23 to 32, RNA in situ) PMID:15465495
- cbfa2t2.L (CBFA2/RUNX1 translocation partner 2 L homeolog): (NF stage 32, RNA in situ) PMID:12385752; (NF stage 24 to 32, RNA in situ) PMID:12385752
- cbfb.S: (NF stage 33 and 34 to 35/36, RNA in situ) PMID:17474117; (NF stage 13 to 40, RNA in situ) PMID:20433948
- cbl.L: (NF stage 26 to 32, RNA in situ) PMID:28634230
- cby1.S (chibby 1, beta catenin antagonist S homeolog): (NF stage 28, RNA in situ) PMID:25220153; (NF stage 28 to 29/30, RNA in situ) PMID:25220153
- ccdc50.L (coiled-coil domain containing 50 L homeolog): (NF stage 24, RNA in situ) PMID:15254896; (NF stage 35 and 36, RNA in situ) PMID:15254896; 1 more
- ccn1.S: (NF stage 28 to 33/34, RNA in situ) PMID:12702657
- ccn2.L: (NF stage 32, RNA in situ) PMID:15105373; (NF stage 28, RNA in situ) PMID:15105373
- ccna2.L: (NF stage 33 and 34, RNA in situ) PMID:12711547
- ccnb1.S: (NF stage 35 and 36, RNA in situ) PMID:12711547
- ccnd1.L: (NF stage 33 and 34, RNA in situ) PMID:12711547; (NF stage 29 and 30, RNA in situ) PMID:27870636
- ccnd2.L: (NF stage 33 and 34, RNA in situ) PMID:12711547
- ccne1.S (cyclin E1 S homeolog): (NF stage 33 and 34, RNA in situ) PMID:12711547
- ccnt1.L: (NF stage 26, RNA in situ) PMID:27343897; (NF stage 32, RNA in situ) PMID:27343897
- cct3.S: (NF stage 28, RNA in situ) PMID:8901050; (NF stage 35 and 36, RNA in situ) PMID:8901050; 1 more
- cd44.L: (NF stage 32, RNA in situ) PMID:16421194
- cd93.S: (NF stage 35 and 36, RNA in situ) PMID:18956346
- cdc45.L: (NF stage 26, RNA in situ) PMID:15533822; (NF stage 32, RNA in situ) PMID:15533822
- cdh2.L: (NF stage 26 to 50, RNA in situ) PMID:1286211
- cdh4.L (cadherin 4 L homeolog): (NF stage 28, RNA in situ) PMID:18182442
- cdk1.L: (NF stage 33 and 34, RNA in situ) PMID:12711547; (NF stage 28, RNA in situ) PMID:12711547
- cdk1.S: (NF stage 26 to 32, RNA in situ) PMID:28634230
- cdk2.L: (NF stage 28, RNA in situ) PMID:12711547; (NF stage 33 and 34, RNA in situ) PMID:12711547
- cdk4.S: (NF stage 33 and 34, RNA in situ) PMID:12711547
- cdk9.L (cyclin-dependent kinase 9 L homeolog): (NF stage 26, RNA in situ) PMID:27343897; (NF stage 28, RNA in situ) PMID:27343897; 1 more
- cdk9.S: (NF stage 26, RNA in situ) PMID:27343897; (NF stage 32, RNA in situ) PMID:27343897
- cdknx.L: (NF stage 32, RNA in situ) PMID:20539739
- cdx4.L: (NF stage 28, RNA in situ) PMID:8555110
- cebpb.S: (NF stage 29 and 30, RNA in situ) PMID:9831641
- celf1.L: (NF stage 29 and 30, RNA in situ) PMID:19757395; (NF stage 27, RNA in situ) PMID:15548579; 1 more
- celf2.L (CUGBP, Elav-like family member 2 L homeolog): (NF stage 35 and 36, RNA in situ) PMID:19757395
- celsr2.L: (NF stage 35 and 36, RNA in situ) PMID:22028899
- cfi.L: (NF stage 28, RNA in situ) PMID:18956346
- chd1.L: (NF stage 29 and 30, RNA in situ) PMID:32918369; (NF stage 28 to 35/36, RNA in situ) PMID:14729263; 1 more
- chd3.L: (NF stage 28 to 35/36, RNA in situ) PMID:14729263; (NF stage 28, RNA in situ) PMID:14729263
- chd4.L: (NF stage 32, RNA in situ) PMID:14729263; (NF stage 28 to 35/36, RNA in situ) PMID:14729263
- chd7.L: (NF stage 28 to 35/36, RNA in situ) PMID:14729263; (NF stage 28, RNA in situ) PMID:14729263
- chd8.L: (NF stage 28 to 35/36, RNA in situ) PMID:14729263; (NF stage 32, RNA in situ) PMID:14729263
- cirbp.L: (NF stage 28, RNA in situ) PMID:18687117; (NF stage 28, RNA in situ) PMID:9602141; 1 more
- ckb.L: (NF stage 33 and 34, RNA in situ) PMID:19681139
- clcnkb.L: (NF stage 24 to 33/34, RNA in situ) PMID:25403746; (NF stage 35 and 36, RNA in situ) PMID:16574097
- cldn1.S: (NF stage 29 and 30, RNA in situ) PMID:20576541
- cldn5.L: (NF stage 35 and 36, RNA in situ) PMID:21069826
- clip1.L: (NF stage 29 and 30, RNA in situ) PMID:22507908
- col18a1.L: (NF stage 29 and 30, RNA in situ) PMID:12175494; (NF stage 40, RNA in situ) PMID:12175494; 3 more
- col2a1.L: (NF stage 33 and 34 to 35/36, RNA in situ) PMID:17474117; (NF stage 39 to 41, RNA in situ) PMID:17474117
- cops2.L: (NF stage 29 and 30, RNA in situ) PMID:18472403
- crabp1.S: (NF stage 27, RNA in situ) PMID:16875885
- crabp2.L: (NF stage 29 and 30, RNA in situ) PMID:20969978; (NF stage 28, RNA in situ) PMID:20969978; 2 more
- crem.L: (NF stage 24, RNA in situ) PMID:27576864; (NF stage 28, RNA in situ) PMID:27576864
- crip1.S: (NF stage 33 and 34, RNA in situ) PMID:26154325
- csk.S: (NF stage 28 to 31, RNA in situ) PMID:19123139; (NF stage 28, RNA in situ) PMID:19123139
- csnk2a1.S: (NF stage 29 and 30, RNA in situ) PMID:15893974
- ctbp1.L: (NF stage 31, RNA in situ) PMID:17442301
- ctbp2l.S: (NF stage 31, RNA in situ) PMID:17442301
- ctcf.L: (NF stage 37 and 38, RNA in situ) PMID:11900981; (NF stage 26, RNA in situ) PMID:11900981
- ctdnep1.L: (NF stage 28, RNA in situ) PMID:12083771; (NF stage 33 and 34, RNA in situ) PMID:12083771
- ctdsp2.L: (NF stage 32, RNA in situ) PMID:11784023
- ctnnd1.L: (NF stage 22 to 44, RNA in situ) PMID:15292404; (NF stage 29 and 30, RNA in situ) PMID:15292404; 1 more
- ctsb.S: (NF stage 28, RNA in situ) PMID:15977180
- cyp26a1.L: (NF stage 33 and 34, RNA in situ) PMID:11231062; (NF stage 33 and 34, RNA in situ) PMID:20969978; 4 more
- cyria.L: (NF stage 32, RNA in situ) PMID:22196400
- cyrib.L: (NF stage 32, RNA in situ) PMID:22196400
- dab2.L: (NF stage 33 and 34, RNA in situ) PMID:19383939
- dach1.S: (NF stage 28, RNA in situ) PMID:15893974
- dact1.L: (NF stage 41, RNA in situ) PMID:11970895
- dag1.L: (NF stage 31, RNA in situ) PMID:18377887; (NF stage 28, RNA in situ) PMID:18377887; 3 more
- dazap1.S: (NF stage 44, RNA in situ) PMID:19555680; (NF stage 32, RNA in situ) PMID:19555680
- dazap2.S: (NF stage 32, RNA in situ) PMID:19555680
- dctn1.L: (NF stage 29 and 30, RNA in situ) PMID:22507908
- ddx21.S: (NF stage 29 and 30, RNA in situ) PMID:15763213
- ddx39a.S: (NF stage 37 and 38, RNA in situ) PMID:19900578; (NF stage 28, RNA in situ) PMID:19900578
- ddx5.S: (NF stage 26 to 32, RNA in situ) PMID:28634230
- denr.L: (NF stage 23 to 25, RNA in situ) PMID:24155242
- des.L: (NF stage 33 and 34, RNA in situ) PMID:22434732; (NF stage 35 and 36, RNA in situ) PMID:22434732
- dhfr.L: (NF stage 26, RNA in situ) PMID:26144049
- dll1.L: (NF stage 33 and 34, RNA in situ) PMID:8100141; (NF stage 29 and 30, RNA in situ) PMID:9533951; 4 more
- dlx1.L: (NF stage 33 and 34, RNA in situ) PMID:25446275; (NF stage 35 and 36 to 37/38, RNA in situ) PMID:25446275
- dlx2.L: (NF stage 28, RNA in situ) PMID:26806704; (late tailbud stage, RNA in situ) PMID:15930115; 11 more
- dlx3.S: (NF stage 32 to 33/34, RNA in situ) PMID:15223346; (NF stage 33 and 34, RNA in situ) PMID:25446275; 1 more
- dlx4.S: (NF stage 33 and 34, RNA in situ) PMID:25446275
- dlx5.L: (NF stage 28 to 33/34, RNA in situ) PMID:34414417; (NF stage 35 and 36, RNA in situ) PMID:25446275; 8 more
- dlx6.L: (NF stage 35 and 36, RNA in situ) PMID:25446275; (NF stage 33 and 34, RNA in situ) PMID:25446275; 1 more
- dnaaf5.L: (NF stage 35 and 36, RNA in situ) PMID:15254896; (NF stage 28 to 29/30, RNA in situ) PMID:15254896
- dnah11.L: (NF stage 43, RNA in situ) PMID:19450574
- dnah5.L: (NF stage 43, RNA in situ) PMID:19450574
- dnaja4.2.S: (NF stage 24 to 33/34, RNA in situ) PMID:25403746
- dnmt1.L: (NF stage 35 and 36, RNA in situ) PMID:10673503
- dock1.L: (NF stage 32, RNA in situ) PMID:25516973
- drg1.L (developmentally regulated GTP binding protein 1 L homeolog): (NF stage 32, RNA in situ) PMID:15676025; (NF stage 32, RNA in situ) PMID:14644502; 1 more
- drg2.S: (NF stage 27, RNA in situ) PMID:14644502; (NF stage 32, RNA in situ) PMID:14644502
- dse.L: (NF stage 29 and 30, RNA in situ) PMID:27101845
- dse.S: (NF stage 23 to 40, RNA in situ) PMID:29370293; (NF stage 33 and 34, RNA in situ) PMID:29370293
- dsel.L: (NF stage 29 and 30, RNA in situ) PMID:29370293; (NF stage 33 and 34, RNA in situ) PMID:29370293; 1 more
- dusp6.L: (NF stage 33 and 34, RNA in situ) PMID:15704110; (NF stage 31, RNA in situ) PMID:8861094
- dvl1.L: (NF stage 29 and 30, RNA in situ) PMID:19618470
- dvl2.L: (NF stage 35 and 36, RNA in situ) PMID:22028899; (NF stage 32, RNA in situ) PMID:21896182; 1 more
- e2f3.S: (NF stage 25, RNA in situ) PMID:10882064; (NF stage 29 and 30, RNA in situ) PMID:10882064
- e4f1.L: (NF stage 27 to 28, RNA in situ) PMID:18418350; (NF stage 28, RNA in situ) PMID:18418350
- ebf2.S: (NF stage 28, RNA in situ) PMID:21529371; (NF stage 28, RNA in situ) PMID:21839736
- ebf3.L (EBF transcription factor 3 L homeolog): (NF stage 32, RNA in situ) PMID:11336510; (NF stage 33 and 34, RNA in situ) PMID:19736324; 3 more
- edn1.L: (NF stage 28, RNA in situ) PMID:27677704; (NF stage 33 and 34, RNA in situ) PMID:27677704; 3 more
- ednra.L: (NF stage 29 and 30, RNA in situ) PMID:30125741; (NF stage 29 and 30, RNA in situ) PMID:18775422
- eed.L: (NF stage 29 and 30, RNA in situ) PMID:12095683; (NF stage 33 and 34, RNA in situ) PMID:19877271; 1 more
- efhc1.L: (NF stage 32, RNA in situ) PMID:26783883
- egfr.L: (NF stage 27 to 28, RNA in situ) PMID:16258939
- egln1.S: (NF stage 32 to 35/36, RNA in situ) PMID:22645445
- egln2.L: (NF stage 32, RNA in situ) PMID:22645445
- egln3.L: (NF stage 32 to 35/36, RNA in situ) PMID:22645445
- egr2.L: (NF stage 35 and 36, RNA in situ) PMID:16651543; (NF stage 35 and 36, RNA in situ) PMID:15617676; 5 more
- eif5b.L: (NF stage 32, RNA in situ) PMID:21069826; (NF stage 33 and 34, RNA in situ) PMID:21069826
- elavl3.L: (NF stage 33 and 34, RNA in situ) PMID:19736324
- elf1.L: (NF stage 37 and 38, RNA in situ) PMID:21069826
- elk3.L: (NF stage 26, RNA in situ) PMID:23637333; (NF stage 26 to 27, RNA in situ) PMID:23637333
- elmo1.L (engulfment and cell motility 1 L homeolog): (NF stage 32, RNA in situ) PMID:25516973
- elmo2.L (engulfment and cell motility 2 L homeolog): (NF stage 32, RNA in situ) PMID:25516973
- emx1.S: (NF stage 29 and 30, RNA in situ) PMID:12403713
- emx2.L: (NF stage 28, RNA in situ) PMID:25446275; (NF stage 33 and 34, RNA in situ) PMID:25446275; 5 more
- enah.L: (NF stage 28, RNA in situ) PMID:15778995
- enc1.2.L (ectodermal-neural cortex (with BTB-like domain), gene 2 L homeolog): (NF stage 24 to 32, RNA in situ) PMID:12972004
- enc1.L: (NF stage 24 to 32, RNA in situ) PMID:12972004
- enpp2.L: (NF stage 32, RNA in situ) PMID:19598106; (NF stage 26, RNA in situ) PMID:19598106
- enpp2.S (ectonucleotide pyrophosphatase/phosphodiesterase 2 S homeolog): (NF stage 32, RNA in situ) PMID:19598106
- entpd6.L: (NF stage 41, RNA in situ) PMID:16380227
- entpd7.L: (NF stage 26, RNA in situ) PMID:16380227
- ep300.L: (NF stage 24, RNA in situ) PMID:9838038; (NF stage 32, RNA in situ) PMID:9838038; 1 more
- epha4.S: (NF stage 26, RNA in situ) PMID:21795398; (NF stage 26, RNA in situ) PMID:9259557; 2 more
- ephb1.S: (NF stage 25, RNA in situ) PMID:9259557
- eps15l1.S: (NF stage 35 and 36, RNA in situ) PMID:22724065
- erbb2.S: (NF stage 26 to 28, RNA in situ) PMID:16258939; (NF stage 33 and 34, RNA in situ) PMID:16258939; 1 more
- erbb3.L: (NF stage 28, RNA in situ) PMID:16258939
- erbb4.L (erb-b2 receptor tyrosine kinase 4 L homeolog): (NF stage 27, RNA in situ) PMID:16258939
- erf.S: (NF stage 28, RNA in situ) PMID:23824578
- erg.L: (NF stage 33 and 34, RNA in situ) PMID:11830576; (NF stage 32 to 33/34, RNA in situ) PMID:20235229
- ern1.S (endoplasmic reticulum to nucleus signaling 1 S homeolog): (NF stage 31, RNA in situ) PMID:18191552; (NF stage 26, RNA in situ) PMID:18191552
- errfi1.S: (NF stage 24, RNA in situ) PMID:15298682; (NF stage 26, RNA in situ) PMID:15298682
- ets2.S: (NF stage 25, RNA in situ) PMID:26198637
- etv1.S: (NF stage 28, RNA in situ) PMID:19059393; (NF stage 33 and 34, RNA in situ) PMID:10096064; 2 more
- etv2.L: (NF stage 33 and 34, RNA in situ) PMID:20235229; (NF stage 22, RNA in situ) PMID:20235229; 3 more
- evx1.L: (NF stage 29 and 30, RNA in situ) PMID:9533951
- eya1.L: (NF stage 35 and 36, RNA in situ) PMID:17635997
- eya3.L: (NF stage 25 to 37/38, RNA in situ) PMID:17477401
- ezh2.L: (NF stage 33 and 34, RNA in situ) PMID:19877271; (NF stage 26, RNA in situ) PMID:19877271; 3 more
- f2r.L: (NF stage 22 to 66, RNA in situ) PMID:14516676
- fam222b.S: (NF stage 35 and 36 to 37/38, RNA in situ) PMID:24155242; (NF stage 32, RNA in situ) PMID:24155242
- fam50a.L: (NF stage 33 and 34, RNA in situ) PMID:30311321; (NF stage 28, RNA in situ) PMID:30311321
- fam50a.S: (NF stage 28 to 32, RNA in situ) PMID:30311321
- fbl.L: (NF stage 32, RNA in situ) PMID:35041640; (NF stage 25, RNA in situ) PMID:35041640
- fbrsl1.L (fibrosin-like 1 L homeolog): (NF stage 33 and 34, RNA in situ) PMID:38501224; (NF stage 27, RNA in situ) PMID:38501224; 1 more
- fbxl14.S: (NF stage 29 and 30, RNA in situ) PMID:26327321; (NF stage 26, RNA in situ) PMID:26327321
- fbxl19.S: (NF stage 26, RNA in situ) PMID:26327321
- fbxo7.L: (NF stage 29 and 30, RNA in situ) PMID:26327321
- fbxo9.L: (NF stage 29 and 30, RNA in situ) PMID:26327321
- fbxw7.L: (NF stage 32 to 33/34, RNA in situ) PMID:20047651; (NF stage 26 to 27, RNA in situ) PMID:20047651; 2 more
- fermt1.S: (NF stage 35 and 36, RNA in situ) PMID:21761481
- fermt2.L: (NF stage 25, RNA in situ) PMID:21761481; (NF stage 33 and 34, RNA in situ) PMID:21761481; 3 more
- fgf3.S (fibroblast growth factor 3 S homeolog): (NF stage 29 and 30 to 32, RNA in situ) PMID:9879707
- fgf8.L: (NF stage 26 to 29/30, RNA in situ) PMID:15254904; (NF stage 33 and 34, RNA in situ) PMID:15254904; 7 more
- fgfr1.L (fibroblast growth factor receptor 1 L homeolog): (NF stage 29 and 30, RNA in situ) PMID:7655077
- fgfr1.S: (NF stage 29 and 30, RNA in situ) PMID:11836786
- fgfr3.L: (NF stage 33 and 34, RNA in situ) PMID:20044036
- fgfr4.S: (NF stage 29 and 30, RNA in situ) PMID:7655077
- fgfrl1.L: (NF stage 33 and 34, RNA in situ) PMID:15254904
- fkbp10.L: (NF stage 35 and 36, RNA in situ) PMID:10842073; (NF stage 29 and 30, RNA in situ) PMID:10842073
- fkbp1a.L: (NF stage 31, RNA in situ) PMID:9344875
- fli1.S: (NF stage 37 and 38, RNA in situ) PMID:8155576; (NF stage 28, RNA in situ) PMID:25002680; 1 more
- flot1.L: (NF stage 39 to 40, RNA in situ) PMID:15517583; (NF stage 31, RNA in situ) PMID:15517583; 1 more
- flot1.S: (NF stage 33 and 34, RNA in situ) PMID:15517583
- flrt2.L: (NF stage 28, RNA in situ) PMID:14688794
- flrt3.L: (NF stage 28, RNA in situ) PMID:14688794
- flvcr2.L: (NF stage 22 to 23, RNA in situ) PMID:18007592
- fmr1.L: (NF stage 33 and 34, RNA in situ) PMID:20197067; (NF stage 26, RNA in situ) PMID:16281176
- fosb.L: (NF stage 24, RNA in situ) PMID:27576864
- foxa2.L (forkhead box A2 L homeolog): (NF stage 28, RNA in situ) PMID:8735935; (NF stage 22 to 44, RNA in situ) PMID:16687448
- foxc1.L: (NF stage 24 to 29/30, RNA in situ) PMID:19660447
- foxc1.S: (NF stage 32, RNA in situ) PMID:9767159; (NF stage 35 and 36, RNA in situ) PMID:9767159
- foxc2.L: (NF stage 24 to 29/30, RNA in situ) PMID:19660447; (NF stage 37 and 38, RNA in situ) PMID:8735935
- foxc2.S: (NF stage 35 and 36, RNA in situ) PMID:20431116
- foxd2.S (forkhead box D2 S homeolog): (NF stage 27, RNA in situ) PMID:11804794; (NF stage 37 and 38, RNA in situ) PMID:11804794; 2 more
- foxd3.L: (NF stage 25, RNA in situ) PMID:25002680
- foxe1.L: (NF stage 37 and 38, RNA in situ) PMID:22185339; (NF stage 37 and 38, RNA in situ) PMID:16172985; 2 more
- foxf1.L: (NF stage 41, RNA in situ) PMID:10525191; (NF stage 29 and 30, RNA in situ) PMID:10525191; 8 more
- foxf1.S: (NF stage 35 and 36, RNA in situ) PMID:11291856; (NF stage 29 and 30, RNA in situ) PMID:15229177
- foxf2.L: (NF stage 29 and 30, RNA in situ) PMID:20336609; (NF stage 39, RNA in situ) PMID:20336609
- foxg1.L (forkhead box G1 L homeolog): (NF stage 27, RNA in situ) PMID:10781957; (NF stage 33 and 34, RNA in situ) PMID:18956331
- foxi3.2.L: (NF stage 24, RNA in situ) PMID:16079156
- foxi3.L: (NF stage 32 to 33/34, RNA in situ) PMID:15223346; (NF stage 28, RNA in situ) PMID:12204271
- foxj1.2.L: (NF stage 35 and 36, RNA in situ) PMID:16461016
- foxk2.L (forkhead box K2 L homeolog): (NF stage 5 (16-cell) to 35/36, RNA in situ) PMID:14986136
- foxm1.S: (NF stage 35 and 36, RNA in situ) PMID:15744668; (NF stage 26, RNA in situ) PMID:15744668
- foxn2.S: (NF stage 33 and 34, RNA in situ) PMID:16525939; (NF stage 29 and 30, RNA in situ) PMID:16525939
- foxn3.S: (NF stage 29 and 30, RNA in situ) PMID:16525939
- foxo1.L: (NF stage 2 (2-cell) to 35/36, RNA in situ) PMID:15567714; (NF stage 35 and 36, RNA in situ) PMID:15567714
- foxo3.L: (NF stage 2 (2-cell) to 32, RNA in situ) PMID:15567714
- foxo4.L: (NF stage 29 and 30, RNA in situ) PMID:19895805; (NF stage 35 and 36, RNA in situ) PMID:19895805
- foxo6.S: (NF stage 32, RNA in situ) PMID:19895805; (NF stage 29 and 30, RNA in situ) PMID:19895805
- frg1.L: (NF stage 32, RNA in situ) PMID:19097195
- frs2.L: (NF stage 29 and 30, RNA in situ) PMID:11836786
- frs3.S: (NF stage 35 and 36, RNA in situ) PMID:25446028; (NF stage 25 to 35/36, RNA in situ) PMID:25446028; 1 more
- fry.L: (NF stage 33 and 34, RNA in situ) PMID:20974966; (NF stage 28, RNA in situ) PMID:20974966
- fubp1.L: (NF stage 24 to 27, RNA in situ) PMID:16527256; (NF stage 33 and 34, RNA in situ) PMID:12403722
- furin.L: (NF stage 28 to 32, RNA in situ) PMID:15844195
- fyn.L: (NF stage 28 to 31, RNA in situ) PMID:19123139; (NF stage 28, RNA in situ) PMID:19123139; 1 more
- fzd1.L (frizzled class receptor 1 L homeolog): (NF stage 35 and 36, RNA in situ) PMID:22028899
- fzd2.S: (NF stage 25, RNA in situ) PMID:22028899; (NF stage 31, RNA in situ) PMID:10495293; 1 more
- fzd4.S: (NF stage 35 and 36, RNA in situ) PMID:22028899; (NF stage 32, RNA in situ) PMID:16236168
- fzd5.S: (NF stage 35 and 36, RNA in situ) PMID:22028899
- fzd6.S (frizzled class receptor 6 S homeolog): (NF stage 35 and 36, RNA in situ) PMID:22028899

Identifier: XAO:0000096
Parent terms: is a multi-tissue structure; part of head; part of pharyngeal region
